Disease: myopathy, lactic acidosis, and sideroblastic anemia 3
Species: Rattus norvegicus
Database: Rat Genome Database disease ontology annotations
Description: A myopathy, lactic acidosis, and sideroblastic anemia characterized by early infantile onset of transfusion-dependent sideroblastic anemia with failure to thrive, hearing loss, epilepsy, stroke-like episodes, and severe developmental delay that has material basis in heteroplasmic mutation in MTATP6 encoded by nucleotides 8527-9207 of the mitochondrial genome.
Identifier: DOID:0111184
Synonyms: mitochondrial myopathy, lactic acidosis, and sideroblastic anemia 3; MLASA3
Parent terms: is a myopathy, lactic acidosis, and sideroblastic anemia
Evidence codes: ISO sequence orthology

Genes annotated directly (1):
- mt-Atp6 (ATP synthase 6, mitochondrial): ISO from ClinVar PMID:25037980
